phenylserine aldolase activity
Sus scrofa, Gene Ontology annotations

Catalysis of the reaction: L-threo-3-phenylserine = benzaldehyde + glycine.

Identifier: GO:0050179
Parent terms: is a aldehyde-lyase activity
Aspect: molecular function
Evidence codes: IEA electronic annotation

Genes annotated directly (1):
- SHMT1 (serine hydroxymethyltransferase 1): enables, IEA
